Organism: Sus scrofa
Source: Gene Ontology annotations
Aspect: biological process
Evidence codes: IBA biological aspect of ancestor; IEA electronic annotation

Genes annotated directly (2):
- COX18 (cytochrome c oxidase assembly factor COX18): involved in, IBA
- COX17 (cytochrome c oxidase copper chaperone COX17): involved in, IBA

Genes annotated directly: involved in, IEA; IBA (6):
- A0A8W4FKA9
- COA3 (cytochrome c oxidase assembly factor 3)
- COA4 (cytochrome c oxidase assembly factor 4 homolog)
- COX20 (cytochrome c oxidase assembly factor COX20)
- PET100 (PET100 cytochrome c oxidase chaperone)
- SMIM20 (small integral membrane protein 20)

Genes annotated directly: involved in, IBA; IEA (6):
- COX19 (cytochrome c oxidase assembly factor COX19)
- COX16 (cytochrome c oxidase assembly factor COX16)
- SCO2 (synthesis of cytochrome C oxidase 2)
- SURF1 (SURF1 cytochrome c oxidase assembly factor)
- SCO1 (synthesis of cytochrome C oxidase 1)
- COX14 (cytochrome c oxidase assembly factor COX14)

Genes annotated directly: involved in, IEA (12):
BCS1L, CEP89, CMC1, COA7, COA8, COX11, FASTKD3, STMP1, TIMM21, TMEM223, UQCC5, UQCC6

GO term: mitochondrial respiratory chain complex IV assembly
The aggregation, arrangement and bonding together of a set of components to form respiratory chain complex IV (also known as cytochrome c oxidase) in the mitochondrial inner membrane.
Identifier: GO:0033617
Synonyms: mitochondrial cytochrome c oxidase assembly; mitochondrial cytochrome c oxidase complex assembly
Parent terms: is a respiratory chain complex IV assembly; is a mitochondrial respiratory chain complex assembly
